Organism: Homo sapiens
Source: Orphanet rare diseases and associated genes

Associated genes (1):
- PDGFRA (platelet derived growth factor receptor alpha): part of a fusion gene, PMID:23489324

Disease: Myeloid/lymphoid neoplasm associated with PDGFRA rearrangement
A rare, malignant, neoplastic disease characterized by clonal proliferation of myeloid and/or lymphoid precursors harboring rearrangements in the PDGFRA gene, in the blood, bone marrow and often other tissues as well (spleen, lymph nodes, skin, etc.). It usually presents as chronic eosinophilic leukemia or, less commonly, as acute myeloid leukemia or T-lymphoblastic leukemia with eosinophilia. Patients usually present with eosinophilia, anemia, thrombocytopenia, neutrophilia, splenomegaly, lymphadenopathy, fever, sweating and/or weight loss. Tissue infiltration by eosinophils can manifest with skin rash, erythema, cough, neurological alterations, gastrointestinal symptoms or, rarely, endomyocardial fibrosis and restrictive cardiomyopathy.
Identifier: ORPHA:168947
Parent terms: is a Myeloid/lymphoid neoplasms associated with eosinophilia and abnormality of PDGFRA, PDGFRB, FGFR1 or JAK2
